positive regulation of cell cycle
Arabidopsis thaliana, Gene Ontology annotations

Any process that activates or increases the rate or extent of progression through the cell cycle.

Identifier: GO:0045787
Synonyms: positive regulation of cell cycle progression; positive regulation of progression through cell cycle; up regulation of progression through cell cycle; up-regulation of progression through cell cycle; upregulation of progression through cell cycle
Parent terms: is a positive regulation of cellular process; is a regulation of cell cycle
Regulates: positively regulates cell cycle
Child terms with annotated genes: positive regulation of mitotic cell cycle (17); positive regulation of meiotic cell cycle (7); positive regulation of cell cycle process (27)
Aspect: biological process
Evidence codes: IEP expression pattern; IGI genetic interaction; IMP mutant phenotype

Genes annotated directly (5):
- OBP1 (OBF binding protein 1): acts upstream of or within, IMP PMID:18665917
- AT2G31580 (tRNAHis guanylyltransferase): acts upstream of or within, IMP PMID:25951176
- MSI1 (Transducin/WD40 repeat-like superfamily protein): acts upstream of or within, IGI with FAS1 PMID:18045841
- FAS1 (chromatin assembly factor-1 (FASCIATA1) (FAS1)): acts upstream of or within, IGI with MSI1 PMID:18045841
- GIF2 (GRF1-interacting factor 2): acts upstream of or within, IEP PMID:19648231

Further genes annotated to more specific terms (35):
- APD1 (RING/U-box superfamily protein)
- CR4 (crinkly4)
- E2F3 (E2F transcription factor 3)
- GTE4 (global transcription factor group E4)
- ICK3 (Cyclin-dependent kinase inhibitor family protein)
- ML2 (MEI2-like 2)
- APC11 (anaphase-promoting complex/cyclosome 11)
- APC7 (tetratricopeptide repeat (TPR)-containing protein)
- APD4 (RING/U-box superfamily protein)
- AT3G14190 (uncharacterized protein)
- NEDD1 (Transducin/WD40 repeat-like superfamily protein)
- COP8 (Proteasome component (PCI) domain protein)
- E2F1 (E2F transcription factor 1)
- ML4 (MEI2-like 4)
- AT5G26640 (anaphase-promoting complex subunit 11 RING-H2 finger protein)
- CSN5A (COP9 signalosome 5A)
- APC6 (anaphase promoting complex 6)
- COP13 (Proteasome component (PCI) domain protein)
- LGO (LOSS OF GIANT CELLS FROM ORGANS)
- APC8 (anaphase-promoting complex subunit 8)
- AT1G06590 (anaphase-promoting complex subunit)
- ML3 (miscRNA)
- ESP
- CCS52A2 (cell cycle switch protein 52 A2)
- HPY2 (RING/U-box superfamily protein)
- APD3 (RING/U-box superfamily protein)
- AT2G40430 (Nop53 protein)
- CSN5B (COP9-signalosome 5B)
- SUV2 (protein dimerization)
- AT1G12790 (DNA ligase-like protein)
- APD2 (RING/U-box superfamily protein)
- DEK1 (calpain-type cysteine protease family)
- AT1G19880 (Regulator of chromosome condensation (RCC1) family protein)
- ABP1 (endoplasmic reticulum auxin binding protein 1)
- ML5 (MEI2-like protein 5)
